Organism: Schizosaccharomyces pombe
Source: PomBase single-locus phenotype annotations

Genes whose perturbation gives this phenotype (12):
- brl1 (histone H2B-K119 ubiquitin ligase complex (HULC) subunit, ubiquitin-protein ligase E3 Brl1): brl1delta (deletion, Western blot assay) PMID:38181050
- htb1 (histone H2B Htb1): htb1-K119R (amino_acid_mutation, Not assayed or wild type, Western blot assay) PMID:38181050
- nxt3 (ubiquitin protease cofactor Nxt3): nxt3delta (deletion, microscopy) PMID:22328580
- clr4 (histone lysine H3-K9 methyltransferase (Suv39) Clr4): clr4-W31G (amino_acid_mutation, Not assayed or wild type, Western blot assay) PMID:38181050
- dhp1 (5'-3' exoribonuclease Dhp1): dhp1delta867-991 (partial_amino_acid_deletion, Not assayed or wild type, Western blot assay) PMID:11238999
- cpc2 (40S ribosomal protein RACK1): cpc2delta (deletion, Western blot assay) PMID:19625445
- set1 (histone H3-K4 methyltransferase Set1): set1delta (deletion, Western blot assay) PMID:38181050
- rho1 (Rho family GTPase Rho1): rho1-596 (amino_acid_mutation, Not assayed or wild type, microscopy) PMID:32075773
- mas5 (DNAJ domain-containing protein Mas5): mas5delta (deletion, microscopy) PMID:24146635
- ubp3 (ubiquitin hydrolase Ubp3): ubp3delta (deletion, microscopy) PMID:22328580
- brl2 (histone H2B-K119 ubiquitin ligase complex (HULC) subunit, ubiquitin-protein ligase E3 Brl2): brl2delta (deletion, Western blot assay) PMID:38181050
- cdc2 (cyclin-dependent protein kinase Cdk1/Cdc2): cdc2-L7 (amino_acid_mutation, Not assayed or wild type, Western blot assay) PMID:7796804

Phenotype: decreased protein level during cellular response to heat
A cell phenotype observed in the vegetative growth phase of the life cycle in which the amount of protein measured in a cell during a cellular response to heat is lower than normal. Total protein or a specific protein may be affected.
Identifier: FYPO:0003151
Synonyms: decreased protein level during cellular response to heat during vegetative growth; reduced protein level during cellular response to heat
Parent terms: is a decreased protein level during vegetative growth
